# regulation of T cell mediated cytotoxicity

Organism: Rattus norvegicus
Source: Gene Ontology annotations
Aspect: biological process
Evidence codes: ISO sequence orthology; ISS sequence or structural similarity

Any process that modulates the frequency, rate, or extent of T cell mediated cytotoxicity.

Genes annotated directly (2):
- Ager (advanced glycosylation end product-specific receptor): involved in, ISO
- Ripk3 (receptor-interacting serine-threonine kinase 3): involved in, ISS; ISO

Further genes annotated to more specific terms (43):
- Azgp1 (alpha-2-glycoprotein 1, zinc-binding)
- B2m (beta-2 microglobulin)
- Cd1d1 (CD1d1 molecule)
- Ceacam1 (CEA cell adhesion molecule 1)
- Cyrib (CYFIP related Rac1 interactor B)
- Fadd (Fas associated via death domain)
- H2-m10.6l (histocompatibility 2, M region locus 10.6 like)
- H60al (histocompatibility 60a like)
- Hspa1a (heat shock protein family A (Hsp70) member 1A)
- Hspa1b (heat shock protein family A (Hsp70) member 1B)
- Hspa8 (heat shock protein family A (Hsp70) member 8)
- Il12a (interleukin 12A)
- Il12b (interleukin 12B)
- Il23a (interleukin 23 subunit alpha)
- Il7r (interleukin 7 receptor)
- Klrc1 (killer cell lectin like receptor C1)
- Klrd1 (killer cell lectin like receptor D1)
- LOC120093164 (retinoic acid early-inducible protein 1-gamma-like)
- Mr1 (major histocompatibility complex, class I-related)
- Muc4 (mucin 4, cell surface associated)
- Nckap1l (NCK associated protein 1 like)
- Nectin2 (nectin cell adhesion molecule 2)
- P2rx7 (purinergic receptor P2X 7)
- Ppp3cb (protein phosphatase 3 catalytic subunit beta)
- Ptprc (protein tyrosine phosphatase, receptor type, C)
- Pvr (PVR cell adhesion molecule)
- Raet1l (retinoic acid early transcript 1L)
- Raet1ll1 (retinoic acid early transcript 1L like 1)
- RT1-A (RT1 class I, locus A)
- RT1-A1 (RT1 class Ia, locus A1)
- RT1-A2 (RT1 class Ia, locus A2)
- RT1-CE16 (RT1 class I, locus CE16)
- RT1-CE5 (RT1 class I, locus CE5)
- RT1-Da (RT1 class II, locus Da)
- RT1-Db1 (RT1 class II, locus Db1)
- RT1-M1-5 (RT1 class I, M1, gene 5)
- RT1-M2 (RT1 class Ib, locus M2)
- RT1-M3-1 (RT1 class Ib, locus M3, gene 1)
- RT1-M6-2 (RT1 class I, locus M6, gene 2)
- Slc22a13 (solute carrier family 22 member 13)
- Stx7 (syntaxin 7)
- Tap2 (transporter 2, ATP binding cassette subfamily B member)
- Xcl1 (X-C motif chemokine ligand 1)

Identifier: GO:0001914
Synonyms: regulation of T cell mediated apoptosis; regulation of T cell mediated cell death; regulation of T cell mediated cell killing; regulation of T lymphocyte mediated cytotoxicity; regulation of T-cell mediated apoptosis; regulation of T-cell mediated cell death
Parent terms: is a regulation of leukocyte mediated cytotoxicity; is a regulation of T cell mediated immunity
Regulates: regulates T cell mediated cytotoxicity
Child terms with annotated genes: negative regulation of T cell mediated cytotoxicity (9); positive regulation of T cell mediated cytotoxicity (35); regulation of T cell mediated cytotoxicity directed against tumor cell target (5); regulation of cytotoxic T cell degranulation (2)
